Set: UBR4 human tf ARCHS4 coexpression
Species: Homo sapiens
Database: Enrichr library ARCHS4 TFs Coexp
Set type: genes whose expression correlates most with the named gene across public RNA-seq samples
Resource: http://amp.pharm.mssm.edu/archs4

Genes (299):
NUP153 GTPBP2 AHCTF1 SMG1 KDM2A NUP214 DDX39B ICE1 SYMPK RP11-958N24.1 FOXK1 PI4KA DIAPH1 SEC24C ILF3 KHSRP PBX2 CMTR1 SNRNP70 TRRAP NACC1 USP24 MAML1 KMT2B HNRNPL
ZZEF1 INCENP SETD5 CUL9 WNK1 DDB1 TRIO POLG EIF3B NUP205 SMG5 PCNT NCR3LG1 HMGXB3 MAST2 UBE3C PDCD11 MED12 RP11-1212A22.1 ZBTB40 ATXN1L ATXN2L GTPBP1 TLN1 MYO9B
AKT1 LMTK2 ZDHHC5 ZBED6 POM121 ARFGAP1 RABL6 MDC1 FZR1 POLR1A MOGS HNRNPU SIN3B EEF2 NR2C2 ATXN7L3 GBF1 MACF1 BAZ2A CDK12 PRPF8 CPSF1 CAD PRRC2A AMBRA1
NUP210 SBF1 SPEN NUP188 STRN4 REXO1 HYOU1 KDM3B LRBA PRR12 FLNB IGF2R ACACA UPF1 NCOR2 CREBBP SLC4A2 HDLBP CHD8 RAD23B NCAPD2 LARP1 PPP6R1 PSME4 TRAPPC10
TCF20 BRD2 VPS13D MPRIP ZFYVE26 SEPTIN9 SF1 NOTCH2 SCRIB SRRT HIRA BLTP2 DYNC1H1 ARHGAP35 DLST SRCAP SP1 HNRNPUL1 NOMO1 PHF19 SETD1A SUPT6H RAI1 POLR2A TASOR2
MLLT6 TRIP12 AGO2 ZKSCAN8 KMT2D BLTP1 NUFIP2 UTRN MICAL3 EP400 BCOR RPTOR SND1 FLNA STRN WDR26 LMNB2 NPLOC4 CICP14 MCM3AP MYH9 LENG8 PCNX1 GANAB SF3B3
XAB2 ZSWIM8 ASXL1 HNRNPUL2-BSCL2 PTBP1 PCNX3 MTOR PICALM HECTD1 MINK1 DHX38 NOP9 GATAD2A GAK HCFC1 PRRC2B INTS1 TAF15 AFF1 NFAT5 INPPL1 MAPK1 SMCR8 RRBP1 ABL1
ZNF592 SUGP2 SNRNP200 HTT DDX42 PTPN23 NFE2L1 YEATS2 UBAP2L NSD1 ZC3H7B EP300 CDC42BPB PIEZO1 UBTF SENP3 CLUH BAG6 ARHGEF2 ITPR3 DNHD1 RALGAPB HERC2 MFN2 HERC1
AKAP8L VARS1 KHNYN ECPAS CLTC SMG1P3 SRRM2 BTAF1 FUS EDC4 MED15 WASH5P RBM33 CARM1 CIZ1 ARFGEF2 TRIM28 ATP2A2 U2AF2 CPSF7 NEURL4 TYRO3P TNRC18 CIC ILRUN
ANKRD52 NUMA1 MED13 OGT SLC7A1 SCAF1 GCN1 MKI67 PKD1P1 POLE IPO7 CNOT1 DNM2 PLCG1 SPTBN1 USP19 SREBF2 UBR5 RANBP2 ABCC1 TAOK2 RNF40 MYBBP1A DOT1L URB1
ARHGEF11 POM121C SKI PRKDC ACIN1 CHD4 DIDO1 AC000078.5 FASN SMG1P1 TOP3B CCAR2 UBP1 ATP11B AARS1 RREB1 RNF169 KDM5C ADAR NSD2 ZNF609 SEC16A DDX17 BIRC6 HECTD4
PLXNA1 SFPQ BIVM-ERCC5 PIP5K1A DAZAP1 USP36 MED13L FOXK2 ZNF646 GTF3C1 AHNAK CABIN1 ASXL2 EIF4G1 ATP11A UGGT1 LDB1 ANAPC2 ANAPC1 SPTAN1 CHD3 ESYT2 DMXL1 XPO7
